Set: CUS2
Species: Saccharomyces cerevisiae
Database: YeastEnrichr library GO Biological Process 2018
Set type: genes annotated to a Gene Ontology biological process

Genes (24):
- CLF1 (Clf1p)
- CUS1 (U2 snRNP complex subunit CUS1)
- CWC2 (active spliceosome conformation promoter CWC2)
- DRN1 (Drn1p)
- ECM2 (Pre-mRNA-splicing factor ECM2)
- HSH155 (U2 snRNP complex subunit HSH155)
- LSM3 (U4/U6-U5 snRNP complex subunit LSM3)
- LSM7 (Sm-like protein LSM7)
- LSM8 (U4/U6-U5 snRNP complex subunit LSM8)
- NAB6 (Nab6p)
- NPL3 (mRNA-binding protein NPL3)
- NRD1 (Nrd1 complex RNA-binding subunit)
- PML1 (Pml1p)
- PRP16 (DEAH-box RNA helicase PRP16)
- PRP18 (mRNA splicing protein PRP18)
- PRP21 (Prp21p)
- SAD1 (mRNA splicing protein SAD1)
- SMX2 (mRNA splicing protein SMX2)
- SMX3 (mRNA splicing protein SMX3)
- SNU71 (Snu71p)
- SWT21 (Swt21p)
- THP3 (Thp3p)
- USA1 (Usa1p)
- YSF3 (U2 snRNP complex subunit YSF3)
